Organism: Dictyostelium discoideum
Source: Gene Ontology annotations
Aspect: molecular function
Evidence codes: IBA biological aspect of ancestor; IEA electronic annotation; ISS sequence or structural similarity

Genes annotated directly (1):
- DDB_G0284915 (class II aldolase/adducin, N-terminal domain-containing protein): enables, IEA; ISS; IBA

GO term: methylthioribulose 1-phosphate dehydratase activity
Catalysis of the reaction: S-methyl-5-thio-D-ribulose 1-phosphate = 5-(methylthio)-2,3-dioxopentyl phosphate + H2O.
Identifier: GO:0046570
Synonyms: 5-methylthioribulose-1-phosphate 4-dehydratase activity; methylthioribulose-1-phosphate dehydratase activity; S-methyl-5-thio-D-ribulose-1-phosphate hydro-lyase activity; S-methyl-5-thio-D-ribulose-1-phosphate hydro-lyase[5-(methylthio)-2,3-dioxopentyl-phosphate-forming]
Parent terms: is a hydro-lyase activity
